imaginal disc-derived wing vein specification (GO:0007474)
Drosophila melanogaster, FlyEnrichr library GO Biological Process 2018

Set type: genes annotated to a Gene Ontology biological process

Genes (52):
- caup (caupolican)
- inv (invected)
- Dd (Dullard)
- Gprk2 (G protein-coupled receptor kinase 2)
- Dys (Dystrophin)
- Gprk1 (G protein-coupled receptor kinase 1)
- ltl (larval translucida)
- cv-d (crossveinless d)
- Atx-1 (Ataxin 1)
- corto (corto)
- Hs3st-B (Heparan sulfate 3-O sulfotransferase-B)
- jing (jing)
- Egfr (Epidermal growth factor receptor)
- net (net)
- EloA (Elongin A)
- kn (knot)
- sfl (sulfateless)
- cv-2 (crossveinless 2)
- ash2 (absent, small, or homeotic discs 2)
- cic (capicua)
- EloC (Elongin C)
- dpp (decapentaplegic)
- EloB (Elongin B)
- ara (araucan)
- Lpt (Lost PHDs of trr)
- Rbfox1 (RNA-binding Fox protein 1)
- Delta (delta)
- en (engrailed)
- gbb (glass bottom boat)
- brm (brahma)
- Su(var)3-3 (Suppressor of variegation 3-3)
- vn (vein)
- S6kII (Ribosomal protein S6 kinase II)
- GEFmeso (Guanine nucleotide exchange factor in mesoderm)
- mor (moira)
- Dg (Dystroglycan)
- msk (moleskin)
- Snr1 (Snf5-related 1)
- rho (rhomboid)
- aos (argos)
- Past1 (Putative Achaete Scute Target 1)
- nmo (nemo)
- rl (rolled)
- Lpin (Lipin)
- Plzf (Promyelocytic leukemia zinc finger)
- tx (taxi)
- Rabex-5 (Rabaptin-5-associated exchange factor for Rab5)
- N (Notch)
- hh (hedgehog)
- Mkp3 (Mitogen-activated protein kinase phosphatase 3)
- fuss (fussel)
- fj (four-jointed)
